# actin cortical patch

Organism: Nakaseomyces glabratus CBS 138
Source: Gene Ontology annotations
Aspect: cellular component
Evidence codes: IEA electronic annotation

An endocytic patch that consists of an actin-containing structure found at the plasma membrane in cells; formed of networks of branched actin filaments that lie just beneath the plasma membrane and assemble, move, and disassemble rapidly. An example of this is the actin cortical patch found in Saccharomyces cerevisiae.

Genes annotated directly: located in, IEA (14):
- CAGL0A03872g
- CAGL0D01474g
- CAGL0L08338g
- CAGL0G04895g
- CAGL0D05808g
- CAGL0M12595g
- CAGL0F00671g
- CAGL0K01595g
- COF1 (cofilin)
- CAGL0A03718g
- CAGL0F05885g
- CAGL0K02783g
- CAGL0I08833g
- CAGL0K01133g

Identifier: GO:0030479
Synonyms: actin patch
Parent terms: is a endocytic patch; part of cortical actin cytoskeleton
